Organism: Homo sapiens
Source: CellMarker 2.0
Tissue: Periodontal ligament
Condition: normal

Marker genes (23):
- NT5E (5'-nucleotidase ecto): reported as CD73; experiment (PMID 24719182, 25355399, 31285761)
- E-cadherin: experiment (PMID 24380401)
- Musashi-1: experiment (PMID 23043788)
- PTPRC (protein tyrosine phosphatase receptor type C): reported as CD45; experiment (PMID 29779281)
- POU5F1 (POU class 5 homeobox 1): experiment (PMID 19903001, 23043788, 24380401)
- ITGAV (integrin subunit alpha V): reported as CD51; experiment (PMID 26674423)
- SSEA-4: experiment (PMID 24370188)
- Nestin: experiment (PMID 23043788)
- NANOG (Nanog homeobox): experiment (PMID 19903001, 24380401)
- Vimentin: experiment (PMID 23661377)
- MCAM (melanoma cell adhesion molecule): reported as CD146; experiment (PMID 18624941, 22813220, 24824581, 25355399, 26674423, 29779281)
- SOX2 (SRY-box transcription factor 2): experiment (PMID 19903001, 23043788)
- ITGB1 (integrin subunit beta 1): reported as CD29; experiment (PMID 24824581)
- NGFR (nerve growth factor receptor): reported as CD271; experiment (PMID 26674423)
- PECAM1 (platelet and endothelial cell adhesion molecule 1): reported as CD31; experiment (PMID 29779281)
- STRO-1: experiment (PMID 18624941, 22389957, 22813220, 24370188, 24824581, 26674423)
- ALCAM (activated leukocyte cell adhesion molecule): reported as CD166; experiment (PMID 25355399)
- Stro-1: experiment (PMID 31285761)
- ENG (endoglin): experiment (PMID 22813220, 24824581, 29779281, 31285761)
- CD44 (CD44 molecule (IN blood group)): experiment (PMID 18624941, 23661377, 24719182, 25355399)
- THY1 (Thy-1 cell surface antigen): reported as CD90; experiment (PMID 23661377, 24719182, 24824581, 25355399, 29779281, 31285761)
- PDGFRA (platelet derived growth factor receptor alpha): experiment (PMID 26674423)
- KLF4 (KLF transcription factor 4): experiment (PMID 19903001)

Cell type: Stem cell, Periodontal ligament
Cell Ontology: CL:0000034
Papers: COL4A2 in the tissue-specific extracellular matrix plays important role on osteogenic differentiation of periodontal ligament stem cells. Theranostics 2019 (PMID 31285761) | Putative stem cells in regenerating human periodontium. Journal of periodontal research 2008 (PMID 18624941) | Plasticity of stem cells derived from adult periodontal ligament. Regenerative medicine 2009 (PMID 19903001) | [Culturing and characterization of human periodontal ligament stem cells and investigating their chemotactic responses to bone morphogenetic protein-2]. Hua xi kou qiang yi xue za zhi = Huaxi kouqiang yixue zazhi = West China journal 2012 (PMID 22389957) | Identification of multipotent stem cells from adult dog periodontal ligament. European journal of oral sciences 2012 (PMID 22813220) | Human adult periodontal ligament-derived cells integrate and differentiate after implantation into the adult mammalian brain. Cell transplantation 2012 (PMID 23043788) | Directing adult human periodontal ligament-derived stem cells to retinal fate. Investigative ophthalmology & visual science 2013 (PMID 23661377) | Porphyromonas gingivalis LPS inhibits osteoblastic differentiation and promotes pro-inflammatory cytokine production in human periodontal ligament stem cells. Archives of oral biology 2013 (PMID 24370188)
